# ZSCAN2 (zinc finger and SCAN domain containing 2)

Organism: Homo sapiens
Source: DoRothEA, low-confidence levels D and E
Confidence scale: A (highest, curated) to E (lowest, predicted from motifs or co-expression)

Confidence E, positive mode of regulation (124):
EHMT2 HIRIP3 ZNF319 TBC1D4 TAF8 RETREG3 NOB1 C22orf46P COQ8A R3HCC1 PGPEP1 COG8 RNF113A TBC1D13 ZBTB22 PLPP6 MRPL49 CDK5RAP2 TMEM268 PYGO2 GEMIN6 MED9 C20orf96 TRIM65 PLP2
NUDT6 RRP1B CNNM3 ZNF766 ST6GAL1 IQCE UTP25 TMEM203 ALKBH4 PPP1R26 SWT1 TMEM94 MARVELD3 SNAPC5 PATZ1 BEND7 ORMDL3 ZNF2 ZNF212 GMCL1 ZC3H10 SEPTIN4 EEF1AKMT3 CCDC142 MAN2A2
TGIF2 VPS11 SLC29A3 TMEM139 OGFOD2 ZNF19 ZNF740 PEX11A SLC37A4 ZNF3 HEXIM2 SLC25A38 ABCA3 HDDC3 GDPD5 SCRN2 MARCHF8 C1orf56 RFC1 RAB3D CCDC121 NAGPA CSTF1 XKR8 VPS26B
LSM14B CCDC110 NRG2 XPO7 ZNF174 HECTD3 ZNF696 TAB1 ZNF664 SAMM50 ARMCX6 ELP6 FBXO25 TRAPPC2L AGBL5 MIEF2 MTRFR ZKSCAN4 CYREN PIP4K2B ZNF792 SPR FRS3 MACO1 GDPD1
USP19 OARD1 DNMT3A TMEM101 CYB5D1 RNF220 SLC27A1 ZNF835 SLC35B2 BCL9 TRUB2 ATXN7L3B KAT14 FBXO10 YIPF3 BMF METTL13 SUFU PEX26 FOXO4 XYLT2 RMND5A TCEANC2 BOLA1
